Breast_Harvell_194genes
Homo sapiens, GeneSigDB

Supplemental Table 2A. E upregulated genes identified in cell lines after 6 and 24 hr E treatment Italicized genes - genes previously identified in the literature to be estrogen regulated. a - genes that were changed > 1.3 fold but not in a statistically significant manner. b - genes that were changing in a statistically significant manner but changed < 1.3 fold. NC - genes that did not change in a statistically significant manner and changed < 1.3 fold

Tissue: Breast
Study organism: Human
Platform: affy_U133A
Source paper: PMID 16239301, SuppTable2a1

Genes (181):
ACAT2, ACD, ACOX2, ACTN1, ADCY9, ADISSP, AEN, AGPAT5, AKAP1, AMD1, AMFR, ANGEL1, AP3S2, ASB13, ATF5, ATP5F1D, AUNIP, B4GALT5, BOP1, BTN3A3, BYSL, CA12, CAD, CAP2, CC2D1A,
CCDC85B, CCDC86, CCT6A, CELSR1, CHSY1, COLGALT1, CXCL12, CYP2B6, DAXX, DDX49, DDX54, DDX56, DPH2, E2F5, EGLN2, ELOVL2, ENTR1, ERLIN1, ESF1, EXOSC2, F12, FAM120C, FAM216A, FAS, FEN1,
FJX1, FKBP4, FXN, GAL, GATAD2A, GEMIN4, GREB1, GRSF1, GRWD1, HAUS7, HERC5, HEY2, HSPA4, HSPD1, IFRD2, IGFBP4, ILF3, IMP4, ISOC2, ITGA6, LARP1, LMNB2, LRP8, MICB, MREG,
MRPL35, MRPL4, MRPS2, MSX2, MT1X, MTA1, MYBL1, MYC, MYO19, NASP, NCDN, NEDD9, NEK3, NLE1, NOC3L, NOLC1, NOP16, NOP56, NPM3, NUCLEOLIN, NUDC, OGA, OGFOD1, OLFM1, OLFML3,
OSGEP, PAICS, PAK1IP1, PCP4, PDCD11, PDCD4, PFAS, PFKFB3, PNO1, POLD2, POLR1E, POLR2C, PPAT, PPIF, PPM1G, PPP1R14B, PPRC1, PRMT1, PRMT7, PRPF4, PTBP1, PUM3, PUS1, PUS7, RAB31,
RARA, RASGRP1, RASSF1, RBM38, RMND1, RNASEH1, RNF41, RRP9, RRS1, SHMT2, SIAH2, SINHCAF, SLA2, SLC25A12, SLC25A17, SLC29A1, SLC39A4, SLC7A5, SLCO4A1, SMARCC1, SPINK4, SSRP1, TAF1C, TCF3, TCOF1,
TFAM, TFF1, TIMM44, TKT, TMEM109, TNFRSF10B, TNPO2, TOMM40, TRAF2, TRMT1, TRMT61A, TRPC1, TRPV4, TSKU, TSR1, TUBA4A, TUBB2A, TWNK, TXLNG, UBE2G2, UBIAD1, UNKL, UTP25, WARS1, WDR3,
WDR74, WDR77, XRCC3, ZDHHC18, ZNF696, ZPR1
